Transcription factor: ZNF12 (zinc finger protein 12)
Species: Homo sapiens
Database: ChEA3 tissue library, adipose
Content: genes co-expressed with the factor in samples of this tissue

Co-expressed genes (300):
CUL5, ZNF354C, DNAJB14, ZBTB1, ZNF770, SMARCAD1, RBAK, KRR1, SMAD5, APPBP2, PGGT1B, HCFC2, ETAA1, ARL5A, RB1CC1, PRPF40A, ZBTB33, G2E3, ANKIB1, ZBTB41, ZBTB11, ARB2A, ITCH, LMBRD2, ZBTB6,
STAM2, WASHC4, ZNF24, LTN1, PTAR1, TBK1, CHIC1, MAP3K7, MYNN, CMTR2, MIER3, TRIM23, CDC27, ATP6V1C1, ZNF197, SNX14, ARHGAP12, DCAF17, ATF2, CDC40, SOCS4, KLHL28, CEP120, PRKD3, CPNE3,
ASB7, FHIP2A, ACAP2, ZNF614, ZNF441, SLC26A2, ELMOD2, ATP11C, BNIP2, UTP23, EXOC5, ZNF148, NAA30, ZNF181, APPL1, SNRNP48, TBL1XR1, OTUD6B, ZNF501, PPP4R2, TMEM161B, TBC1D23, RAB3GAP2, SENP6, EXOC8,
HAUS6, RAB33B, ZBTB44, CASD1, YES1, FBXO28, ZZZ3, PDS5A, TMX3, LRRC40, ZNF615, MIB1, C2orf69, FPGT, CHM, DIS3, SLC30A9, ZMYM1, FKTN, UBE3A, UFL1, ABHD13, MAPK8, NUDT21, FYTTD1,
MTREX, ZNF146, AGPS, CGGBP1, TASOR, METTL14, ATE1, ANKRD13C, ZFR, MOB1A, SLC35A5, KIAA1586, SMC5, RNF170, MAP3K2, TMEM106B, DPY19L4, TFAM, TTC33, AKAP10, FAM8A1, DHX29, SEPSECS, BCLAF1, XPO4,
ZNF776, TPP2, PHF20L1, ATAD1, ZNF136, MINDY2, BBX, ZNF92, BTAF1, TOGARAM1, FAR1, NSUN3, FZD6, ZNF84, TRMT11, SIKE1, VEZT, AP1AR, USP45, SREK1IP1, SOCS6, PIBF1, PPP6R3, FNDC3A, ZDHHC20,
NUP54, ZNF75D, ZBTB24, XIAP, INTS2, NAPEPLD, PRKAR1A, SKIC3, PDIK1L, DENND1B, ZNF304, POLR2M, ZNF350, SPAST, EFCAB7, ZNF260, TBCEL, PIKFYVE, SRPK2, PMS1, EFR3A, KIDINS220, MIS18BP1, RASA2, CEP57,
BMI1, ANGEL2, SPIN1, DCP2, ZNF17, AGTPBP1, PKN2, PAXBP1, PCGF5, DCUN1D4, SPTLC1, RANBP6, MFSD8, DNAJC3, EDEM3, GTPBP10, ZDBF2, SLC25A40, PWWP2A, BTBD1, RBM45, SEL1L, ZFP91, DPP8, USP38,
IPMK, ZNF616, KRIT1, RECQL, RLIG1, MKLN1, ZNF107, LRRC58, STAG1, GNG12, POLK, TRMT1L, ZNF41, USP47, ZFYVE16, PIK3C2A, TRMT13, TSNAX, KIFAP3, FAM20B, DHX40, USP1, CCDC39, NOC3L, RNF138,
CAND1, ZNF230, RAB8B, TMEM65, CEP44, GABPA, TRMT5, GCC2, ANKRA2, RELCH, OSBPL8, MSANTD4, MATR3, CLCN3, ABCD3, DNAJC24, TAF2, LIG4, DZIP3, RPE, ZNF420, ZNF597, RYK, FBXL3, CCNT1,
MFAP3, ZNF112, TM9SF3, KATNBL1, ARL5B, DHX36, ABRAXAS2, KLHL9, SASS6, ZBTB34, MTDH, AP5M1, TMEM181, FOXN2, RNF139, HSF2, CYP2U1, DPY19L3, CCNT2, SHLD2, RBM7, ATG2B, PDCD6IP, ALG10B, CLIP4,
ZKSCAN8, AASDHPPT, RNMT, RPAP3, SLC25A46, BIRC2, ZNF227, UFM1, MAP4K5, EDRF1, ZNF680, DNAJC27, THUMPD1, TAF9B, CCSAP, FAM217B, NKAPD1, CYLD, GPBP1, GCFC2, EIF4B, YTHDC2, CEBPZ, ZC3H11A, RFC1
